Phenotype: Deeply set eye
Species: Homo sapiens
Database: Human Phenotype Ontology gene annotations
Description: An eye that is more deeply recessed into the plane of the face than is typical.
Identifier: HP:0000490
Synonyms: Deep set eye; Deep-set eyes; Enophthalmos; Ocular depression; Sunken eye; Sunken eyes
Parent terms: is a Abnormality of globe location

Genes with this phenotype in their diseases (291):
- GJA1: Oculodentodigital dysplasia (ORPHA:2710, occasional); oculodentodigital dysplasia, autosomal recessive (OMIM:257850, 1/2)
- ORAI1: Stormorken-Sjaastad-Langslet syndrome (ORPHA:3204, very frequent)
- KNSTRN: Combined immunodeficiency with facio-oculo-skeletal anomalies (ORPHA:221139, frequent)
- EXTL3 (exostosin like glycosyltransferase 3): Skeletal dysplasia-T-cell immunodeficiency-developmental delay syndrome (ORPHA:508533, occasional)
- IKZF2: ICHAD syndrome (OMIM:621234, 1/1)
- CARS1: microcephaly, developmental delay, and brittle hair syndrome (OMIM:618891, 1/4)
- CILK1 (ciliogenesis associated kinase 1): endocrine-cerebro-osteodysplasia syndrome (OMIM:612651, 5/5)
- RERE: 1p36 deletion syndrome (ORPHA:1606, very frequent); neurodevelopmental disorder with or without anomalies of the brain, eye, or heart (OMIM:616975, 3/20)
- SEPTIN9: amyotrophic neuralgia (OMIM:162100)
- GNB2: neurodevelopmental disorder with hypotonia and dysmorphic facies (OMIM:619503, 2/12)
- COX5A: mitochondrial complex IV deficiency, nuclear type 20 (OMIM:619064, 1/2)
- CDH2: agenesis of corpus callosum, cardiac, ocular, and genital syndrome (OMIM:618929, 2/9)
- PRKCZ: 1p36 deletion syndrome (ORPHA:1606, very frequent)
- GORAB: geroderma osteodysplasticum (OMIM:231070, 3/8)
- DNAJC21: bone marrow failure syndrome 3 (OMIM:617052, 1/4)
- TAFAZZIN: Barth syndrome (ORPHA:111, frequent); Barth syndrome (OMIM:302060, 1/1)
- TPR: intellectual developmental disorder, autosomal recessive 79 (OMIM:620393, 2/2)
- GRIA3: X-linked intellectual disability due to GRIA3 mutations (ORPHA:364028, occasional); syndromic X-linked intellectual disability 94 (OMIM:300699, 3/3)
- PRKDC: severe combined immunodeficiency due to DNA-PKcs deficiency (OMIM:615966, occasional)
- SUOX: isolated sulfite oxidase deficiency (OMIM:272300, 1/1)
- IARS2: cataract-growth hormone deficiency-sensory neuropathy-sensorineural hearing loss-skeletal dysplasia syndrome (OMIM:616007)
- SATB2: SATB2-associated syndrome due to a pathogenic variant (ORPHA:576283, frequent); SATB2-associated syndrome due to a chromosomal rearrangement (ORPHA:251028, occasional)
- ODC1: neurodevelopmental disorder with alopecia and brain abnormalities (OMIM:619075, 2/4); Global developmental delay-alopecia-macrocephaly-facial dysmorphism-structural brain anomalies syndrome (ORPHA:544488, frequent)
- SIN3A (SIN3 transcription regulator family member A): chromosome 15q24 deletion syndrome (OMIM:613406, 2/11)
- JARID2: developmental delay with variable intellectual disability and dysmorphic facies (OMIM:620098, 6/16)
- DNA2: Rothmund-Thomson syndrome type 4 (OMIM:620819, 5/7)
- NOVA2: neurodevelopmental disorder with or without autistic features and/or structural brain abnormalities (OMIM:618859, 1/6)
- PHF6: Borjeson-Forssman-Lehmann syndrome (ORPHA:127, frequent); Borjeson-Forssman-Lehmann syndrome (OMIM:301900)
- BCR: Distal 22q11.2 microdeletion syndrome (ORPHA:261330, frequent)
- EP300: Rubinstein-Taybi syndrome due to CREBBP mutations (OMIM:180849)
- OCRL: Oculocerebrorenal syndrome of Lowe (ORPHA:534, frequent)
- CENPF: Stromme syndrome (OMIM:243605)
- TBC1D20: Warburg micro syndrome 4 (OMIM:615663, 4/7)
- HYLS1 (HYLS1 centriolar and ciliogenesis associated): Hydrolethalus (ORPHA:2189, frequent)
- ATXN7L3: Harel-Tora neurodevelopmental syndrome (OMIM:621377, 1/9)
- TCF4: Pitt-Hopkins syndrome (OMIM:610954, 4/4); Pitt-Hopkins syndrome (ORPHA:2896, very frequent)
- LARP7 (La ribonucleoprotein 7, transcriptional regulator): microcephalic primordial dwarfism, Alazami type (OMIM:615071, 9/9); Alazami syndrome (ORPHA:319671, very frequent)
- BUD13: achalasia-progeroid syndrome (OMIM:621123, 5/5)
- TOGARAM1: Joubert syndrome 37 (OMIM:619185, 2/5)
- RBSN: Kariminejad neurodevelopmental syndrome (OMIM:620937, 2/2)
- MIPEP (mitochondrial intermediate peptidase): lethal left ventricular non-compaction-seizures-hypotonia-cataract-developmental delay syndrome (OMIM:617228, 1/4)
- TAF4: intellectual developmental disorder, autosomal dominant 73 (OMIM:620450, 1/1)
- SH3PXD2B: Frank-Ter Haar syndrome (ORPHA:137834, very frequent)
- PUF60: 8q24.3 microdeletion syndrome (ORPHA:508488, occasional)
- SRRM2: intellectual developmental disorder, autosomal dominant 72 (OMIM:620439, 10/22)
- HSPG2: 1p36 deletion syndrome (ORPHA:1606, very frequent)
- AP1S2: syndromic X-linked intellectual disability 5 (OMIM:304340)
- GLYCTK: D-glyceric aciduria (OMIM:220120, 1/3)
- TCF20: developmental delay with variable intellectual impairment and behavioral abnormalities (OMIM:618430)
- FBN1: Neonatal Marfan syndrome (ORPHA:284979, frequent); progeroid and marfanoid aspect-lipodystrophy syndrome (OMIM:616914, 1/1); Marfan syndrome (OMIM:154700, 25/63)
- TBCB: neurodevelopmental disorder with behavioral abnormalities and childhood-onset spastic paraplegia (OMIM:621382, 1/8)
- SETBP1: intellectual developmental disorder, autosomal dominant 29 (OMIM:616078, 1/6)
- POLR3A: Wiedemann-Rautenstrauch syndrome (OMIM:264090); Tremor-ataxia-central hypomyelination syndrome (ORPHA:447896, very rare); Wiedemann-Rautenstrauch syndrome (ORPHA:3455, very frequent)
- CTBP1: hypotonia, ataxia, developmental delay, and tooth enamel defect syndrome (OMIM:617915, 1/4)
- NGF: Hereditary sensory and autonomic neuropathy type 5 (ORPHA:64752, frequent)
- EEF1A2: autosomal dominant intellectual developmental disorder 38 (OMIM:616393, 2/2)
- ALMS1: Alström syndrome (ORPHA:64, occasional)
- MED12L: Nizon-Isidor syndrome (OMIM:618872, 1/7)
- MEIS2: Cleft palate-congenital heart defect-intellectual disability syndrome due to 15q14 microdeletion (ORPHA:261190, frequent); cardiac malformation, cleft lip/palate, microcephaly, and digital anomalies (OMIM:600987, 1/1)
- CNOT3 (CCR4-NOT transcription complex subunit 3): intellectual developmental disorder with speech delay, autism, and dysmorphic facies (OMIM:618672, 4/16)
- FEM1B: neurodevelopmental disorder with behavioral, ear, and skeletal abnormalities (OMIM:621263, 2/5)
- EBF3: hypotonia, ataxia, and delayed development syndrome (OMIM:617330, 4/8)
- DIS3L2: Perlman syndrome (ORPHA:2849, very frequent)
- IFT56 (intraflagellar transport 56): biliary, renal, neurologic, and skeletal syndrome (OMIM:619534, 2/7)
- FBXO11: intellectual developmental disorder with dysmorphic facies and behavioral abnormalities (OMIM:618089)
- GPKOW: Lethal intrauterine growth restriction-cortical malformation-congenital contractures syndrome (ORPHA:2570, occasional)
- EMC1 (ER membrane protein complex subunit 1): Global developmental delay-visual anomalies-progressive cerebellar atrophy-truncal hypotonia syndrome (ORPHA:480898, very frequent); cerebellar atrophy, visual impairment, and psychomotor retardation; (OMIM:616875, 5/7)
- STIM1: Stormorken syndrome (OMIM:185070, 6/6); Stormorken-Sjaastad-Langslet syndrome (ORPHA:3204, very frequent)
- MYH3: Freeman-Sheldon syndrome (OMIM:193700, 1/1); Freeman-Sheldon syndrome (ORPHA:2053, frequent)
- PDPN: 1p36 deletion syndrome (ORPHA:1606, very frequent)
- UBAP2L: neurodevelopmental disorder with impaired language, behavioral abnormalities, and dysmorphic facies (OMIM:620494, 2/2)
- MYT1L: MYT1L-related developmental delay-intellectual disability-obesity syndrome (ORPHA:647799, frequent)
- SKI: 1p36 deletion syndrome (ORPHA:1606, very frequent)
- BORCS8: neurodegeneration, infantile-onset, with optic atrophy and brain abnormalities (OMIM:620987, 1/5)
- EDEM3: congenital disorder of glycosylation, type 2v (OMIM:619493, 1/12)
- SMC1A: developmental and epileptic encephalopathy, 85, with or without midline brain defects (OMIM:301044, 1/10)
- FRYL: Pan-Chung-Bellen syndrome (OMIM:621049, 3/14)
- DNM1L: encephalopathy, lethal, due to defective mitochondrial peroxisomal fission 1 (OMIM:614388, 1/1)
- RTL1: Kagami-Ogata syndrome due to paternal uniparental disomy of chromosome 14 (ORPHA:96334, occasional)
- SLC9A6: Christianson syndrome (ORPHA:85278, occasional)
- PAK1: intellectual developmental disorder with macrocephaly, seizures, and speech delay (OMIM:618158, 2/2)
- PDCD6IP: microcephaly 29, primary, autosomal recessive (OMIM:620047, 2/2)
- LUZP1: 1p36 deletion syndrome (ORPHA:1606, very frequent)
- SCN4A: congenital myopathy 22A, classic (OMIM:620351, 1/5); congenital myopathy 22B (OMIM:620369, 2/10)
- LIFR (LIF receptor subunit alpha): Stüve-Wiedemann syndrome 1 (OMIM:601559, 6/6)
- HNRNPC: intellectual developmental disorder, autosomal dominant 74 (OMIM:620688, 7/13)
- SMAD4 (SMAD family member 4): Myhre syndrome (OMIM:139210)
- NFIX: Malan overgrowth syndrome (ORPHA:420179, occasional)
- MSL2: Karayol-Borroto-Haghshenas neurodevelopmental syndrome (OMIM:620985, 11/25)
- RALGAPA1: neurodevelopmental disorder with hypotonia, neonatal respiratory insufficiency, and thermodysregulation (OMIM:618797, 1/4)
- SNRPN (small nuclear ribonucleoprotein polypeptide N): Prader-Willi syndrome due to translocation (ORPHA:177907, occasional)
- DHPS: neurodevelopmental disorder with seizures and speech and walking impairment (OMIM:618480, 4/5)
- SLC9A7: intellectual developmental disorder, X-linked 108 (OMIM:301024, 1/5)
- POU1F1: pituitary hormone deficiency, combined, 1 (OMIM:613038)
- CAPRIN1: neurodevelopmental disorder with language impairment, autism, and attention deficit-hyperactivity disorder (OMIM:620782, 1/12)
- TRIP13: mosaic variegated aneuploidy syndrome 3 (OMIM:617598, 1/6)
- KCNK3: developmental delay with sleep apnea (OMIM:621402, 1/1)
- DYRK1A (dual specificity tyrosine phosphorylation regulated kinase 1A): Intellectual disability syndrome due to a DYRK1A point mutation (ORPHA:464311, occasional); DYRK1A-related intellectual disability syndrome due to 21q22.13q22.2 microdeletion (ORPHA:268261, occasional); DYRK1A-related intellectual disability syndrome (OMIM:614104, 14/18)
- KCNAB2: 1p36 deletion syndrome (ORPHA:1606, very frequent)
- TBL1XR1: Pierpont syndrome (OMIM:602342); Pierpont syndrome (ORPHA:487825, frequent)
- MAFB: Duane retraction syndrome (ORPHA:233, frequent)
- FIBP: tall stature-intellectual disability-renal anomalies syndrome (OMIM:617107); Tall stature-intellectual disability-renal anomalies syndrome (ORPHA:500095, occasional)
- XRCC4: short stature, microcephaly, and endocrine dysfunction (OMIM:616541)
- PIK3CA: Megalencephaly-capillary malformation-polymicrogyria syndrome (ORPHA:60040, occasional)
- EPB41L1: intellectual disability, autosomal dominant 11 (OMIM:614257, 11/11)
- LAS1L: Wilson-Turner syndrome (ORPHA:3459, very frequent)
- GATAD2B: severe intellectual disability-poor language-strabismus-grimacing face-long fingers syndrome (OMIM:615074); Severe intellectual disability-poor language-strabismus-grimacing face-long fingers syndrome (ORPHA:363686, occasional)
- SETD1A: neurodevelopmental disorder with speech impairment and dysmorphic facies (OMIM:619056, 4/15)
- ANKRD17: Chopra-Amiel-Gordon syndrome (OMIM:619504, 5/24)
- EIF5A: Faundes-Banka syndrome (OMIM:619376, 1/7)
- KDM2B: neurodevelopmental disorder with congenital cardiac defects and variable renal and ocular abnormalities (OMIM:621474, 1/8)
- GJA8: chromosome 1q21.1 deletion syndrome (OMIM:612474, 2/21)
- THOC6: THOC6-related developmental delay-microcephaly-facial dysmorphism syndrome (ORPHA:363444, very frequent); THOC6-related developmental delay-microcephaly-facial dysmorphism syndrome (OMIM:613680, 4/4)
- ACBD6: neurodevelopmental disorder with progressive movement abnormalities (OMIM:620785, 16/33)
- PIGY: hyperphosphatasia with impaired intellectual development syndrome 6 (OMIM:616809, 2/2)
- ALKBH8: intellectual developmental disorder, autosomal recessive 71 (OMIM:618504, 1/6)
- LRRC8C: telangiectasia, impaired intellectual development, microcephaly, metaphyseal dysplasia, eye abnormalities, and short stature (OMIM:621056, 1/2)
- POU4F1: Non-progressive cerebellar ataxia with intellectual disability (ORPHA:314647, frequent)
- UBE2A: intellectual developmental disorder, X-linked, syndromic, Nascimento type (OMIM:300860, 5/5)
- ARNT2: Webb-Dattani syndrome (OMIM:615926, 6/6)
- UGDH: developmental and epileptic encephalopathy, 84 (OMIM:618792, 1/30)
- GNS (glucosamine (N-acetyl)-6-sulfatase): mucopolysaccharidosis type 3D (OMIM:252940, 1/3)
- TTI2: Severe intellectual disability-short stature-behavioral abnormalities-facial dysmorphism syndrome (ORPHA:391307, occasional); intellectual developmental disorder, autosomal recessive 39 (OMIM:615541)
- TBX15: pelviscapular dysplasia (OMIM:260660, 2/2); Pelviscapular dysplasia (ORPHA:93333, frequent)
- TBCK (TBC1 domain containing kinase): TBCK-related encephalopathy-severe hypotonia-craniofacial dysmorphism syndrome (ORPHA:488632, very rare); hypotonia, infantile, with psychomotor retardation and characteristic facies 3 (OMIM:616900, 6/21)
- ZBTB20: Primrose syndrome (OMIM:259050, 7/8)
- SPEN: 1p36 deletion syndrome (ORPHA:1606, very frequent); Radio-Tartaglia syndrome (OMIM:619312, 3/32)
- DPH5: neurodevelopmental disorder with short stature, prominent forehead, and feeding difficulties (OMIM:620070, 2/5)
- SALL4: Duane retraction syndrome (ORPHA:233, frequent)
- AGL: glycogen storage disease III (OMIM:232400)
- CAMK2B: intellectual developmental disorder, autosomal dominant 54 (OMIM:617799, 1/10)
- PYCR1: autosomal recessive cutis laxa type 2B (OMIM:612940, 4/5); PYCR1-related de Barsy syndrome (OMIM:614438, 1/1)
- HMGA2: 12q14 microdeletion syndrome (ORPHA:94063, occasional)
- ABL1: congenital heart defects and skeletal malformations syndrome (OMIM:617602, 1/6)
- BRCC3: Moyamoya angiopathy-short stature-facial dysmorphism-hypergonadotropic hypogonadism syndrome (ORPHA:280679, occasional)
- IPO8: VISS syndrome (OMIM:619472, 1/9)
- KMT2B: intellectual developmental disorder, autosomal dominant 68 (OMIM:619934, 1/9)
- PLEC: epidermolysis bullosa simplex 5C, with pyloric atresia (OMIM:612138, 3/3)
- PLAAT3: lipodystrophy, familial partial, type 9 (OMIM:620683, 1/7)
- PLAA: neurodevelopmental disorder with progressive microcephaly, spasticity, and brain anomalies (OMIM:617527, 3/7)
- UBE4B: 1p36 deletion syndrome (ORPHA:1606, very frequent)
- KAT6A: autosomal dominant intellectual disability-craniofacial anomalies-cardiac defects syndrome (OMIM:616268, 2/5)
- PRR12: neuroocular syndrome 1 (OMIM:619539, 1/3)
- RNU2-2: developmental and epileptic encephalopathy 119 (OMIM:621304, 5/11)
- COX8A (cytochrome c oxidase subunit 8A): mitochondrial complex IV deficiency, nuclear type 15 (OMIM:619059, 1/1)
- FARSA: Rajab interstitial lung disease with brain calcifications 2 (OMIM:619013, 1/1)
- KIDINS220: spastic paraplegia, intellectual disability, nystagmus, and obesity (OMIM:617296, 2/3); Spastic paraplegia-intellectual disability-nystagmus-obesity syndrome (ORPHA:521390, frequent)
- NDP: Norrie disease (ORPHA:649, very frequent); exudative vitreoretinopathy 2, X-linked (OMIM:305390)
- ATN1: congenital hypotonia, epilepsy, developmental delay, and digital anomalies (OMIM:618494)
- STAT3: Autosomal dominant hyper-IgE syndrome due to STAT3 deficiency (ORPHA:2314, frequent)
- HACE1 (HECT domain and ankyrin repeat containing E3 ubiquitin protein ligase 1): Spastic paraplegia-severe developmental delay-epilepsy syndrome (ORPHA:464282, frequent)
- PIK3R1: SHORT syndrome (ORPHA:3163, very frequent); SHORT syndrome (OMIM:269880)
- CASZ1: 1p36 deletion syndrome (ORPHA:1606, very frequent)
- BBS2: Bardet-Biedl syndrome 2 (OMIM:615981, 1/4)
- PIEZO2: arthrogryposis- oculomotor limitation-electroretinal anomalies syndrome (OMIM:108145, 3/3); Arthrogryposis-oculomotor limitation-electroretinal anomalies syndrome (ORPHA:1154, very frequent)
- GATA4: 8p23.1 microdeletion syndrome (ORPHA:251071, occasional)
- ERCC2: cerebrooculofacioskeletal syndrome 2 (OMIM:610756, 1/1)
- UBE3A: Angelman syndrome (OMIM:105830)
- DLK1: Kagami-Ogata syndrome due to paternal uniparental disomy of chromosome 14 (ORPHA:96334, occasional)
- RAI1: Smith-Magenis syndrome (ORPHA:819, very frequent); Smith-Magenis syndrome (OMIM:182290, frequent)
- HHAT: Chondrodysplasia-difference of sex development syndrome (ORPHA:1422, frequent)
- RAB3GAP1: Warburg micro syndrome 1 (OMIM:600118)
- ERCC8: Cockayne syndrome type 3 (ORPHA:90324, occasional); Cockayne syndrome type 1 (ORPHA:90321, very frequent); Cockayne syndrome type 1 (OMIM:216400, 11/12)
- ERCC6: Cockayne syndrome type 3 (ORPHA:90324, occasional); Cockayne syndrome type 1 (ORPHA:90321, very frequent); cerebrooculofacioskeletal syndrome 1 (OMIM:214150, 3/3); 1 more
- PRDM16: 1p36 deletion syndrome (ORPHA:1606, very frequent)
- H4C5: Tessadori-Van Haaften neurodevelopmental syndrome 3 (OMIM:619950, 2/17)
- ZEB2: Mowat-Wilson syndrome (OMIM:235730); Mowat-Wilson syndrome due to a ZEB2 point mutation (ORPHA:261552, frequent); Mowat-Wilson syndrome due to monosomy 2q22 (ORPHA:261537, frequent)
- PLP1: Pelizaeus-Merzbacher disease in female carriers (ORPHA:280229, occasional)
- NAA10: Ogden syndrome (OMIM:300855, 1/8)
- PIK3CD: Combined immunodeficiency with facio-oculo-skeletal anomalies (ORPHA:221139, frequent)
- RNU4-2: neurodevelopmental disorder with hypotonia, brain anomalies, distinctive facies, and absent language (OMIM:620851, 3/61)
- YARS1: neurologic, endocrine, and pancreatic disease, multisystem, infantile-onset 2 (OMIM:619418, 9/9)
- SLC35A1: SLC35A1-congenital disorder of glycosylation (OMIM:603585)
- MEG3: Kagami-Ogata syndrome due to paternal uniparental disomy of chromosome 14 (ORPHA:96334, occasional)
- AGO2: Lessel-Kreienkamp syndrome (OMIM:619149, 9/21)
- CAMTA1 (calmodulin binding transcription activator 1): Non-progressive cerebellar ataxia with intellectual disability (ORPHA:314647, frequent)
- HDAC4: 2q37 microdeletion syndrome (OMIM:600430); 2q37 microdeletion syndrome (ORPHA:1001, frequent)
- RNF2: Luo-Schoch-Yamamoto syndrome (OMIM:619460, 1/2)
- CDKL5: developmental and epileptic encephalopathy, 2 (OMIM:300672); CDKL5-deficiency disorder (ORPHA:505652, frequent)
- COL5A1: Multifocal Fibromuscular Dysplasia (OMIM:619329, 2/6)
- KCNK4: facial dysmorphism, hypertrichosis, epilepsy, intellectual/developmental delay, and gingival overgrowth syndrome (OMIM:618381, 1/3)
- TBCD: early-onset progressive diffuse brain atrophy-microcephaly-muscle weakness-optic atrophy syndrome (OMIM:617193, 1/7)
- DCPS: Al-Raqad syndrome (OMIM:616459, 3/3)
- NF1: 17q11 microdeletion syndrome (ORPHA:97685, occasional)
- BAP1: Kury-Isidor syndrome (OMIM:619762, 1/11)
- GSC (goosecoid homeobox): short stature-auditory canal atresia-mandibular hypoplasia-skeletal anomalies syndrome (OMIM:602471)
- MEF2C: 5q14.3 microdeletion syndrome (ORPHA:228384, occasional); neurodevelopmental disorder with hypotonia, stereotypic hand movements, and impaired language (OMIM:613443, 2/6)
- KIF7: Hydrolethalus (ORPHA:2189, frequent)
- BBS7: Bardet-Biedl syndrome 7 (OMIM:615984, 2/2)
- GRIN1: neurodevelopmental disorder with or without hyperkinetic movements and seizures, autosomal dominant (OMIM:614254, 3/4)
- COA3: mitochondrial complex IV deficiency, nuclear type 14 (OMIM:619058, 1/1)
- GJA5: chromosome 1q21.1 deletion syndrome (OMIM:612474, 2/21)
- CHN1: Duane retraction syndrome (ORPHA:233, frequent)
- FBXO31 (F-box protein 31): intellectual developmental disorder, autosomal recessive 45 (OMIM:615979, 2/5)
- IGF1R: growth delay due to insulin-like growth factor I resistance (OMIM:270450)
- RAB3GAP2 (RAB3 GTPase activating non-catalytic protein subunit 2): Warburg micro syndrome 2 (OMIM:614225, 1/1)
- HUWE1: intellectual developmental disorder, X-linked, syndromic, Turner type (OMIM:309590, 15/21)
- STAG1: STAG1-related intellectual disability-facial dysmorphism-gastroesophageal reflux syndrome (ORPHA:502434, very frequent); intellectual developmental disorder, autosomal dominant 47 (OMIM:617635, 14/17)
- SYNGAP1: SYNGAP1-related developmental and epileptic encephalopathy (ORPHA:544254, occasional)
- ERCC4: Cockayne syndrome type 1 (ORPHA:90321, very frequent); XFE progeroid syndrome (OMIM:610965, 2/2); xeroderma pigmentosum group F (OMIM:278760, occasional)
- FARSB: Rajab interstitial lung disease with brain calcifications 1 (OMIM:613658, 1/1)
- TRRAP: developmental delay with or without dysmorphic facies and autism (OMIM:618454)
- ASH1L (ASH1 like histone lysine methyltransferase): intellectual developmental disorder, autosomal dominant 52 (OMIM:617796, 1/1)
- RNU5B-1: neurodevelopmental disorder with seizures and joint laxity (OMIM:621302, 1/1)
- GABRD: 1p36 deletion syndrome (ORPHA:1606, very frequent)
- POLR1A: acrofacial dysostosis Cincinnati type (OMIM:616462, 2/2)
- ATAD3A: Ocular anomalies-axonal neuropathy-developmental delay syndrome (ORPHA:496790, occasional); Harel-Yoon syndrome (OMIM:617183, 2/8)
- PAN2: developmental delay with variable cardiac and renal congenital anomalies and dysmorphic facies (OMIM:621384, 1/5)
- SPTBN1: developmental delay, impaired speech, and behavioral abnormalities (OMIM:619475, 1/29)
- HS6ST2: Paganini-Miozzo syndrome (OMIM:301025, 2/2)
- H3-3A: Bryant-Li-Bhoj neurodevelopmental syndrome 1 (OMIM:619720, 5/33)
- TMEM94: intellectual developmental disorder with cardiac defects and dysmorphic facies (OMIM:618316)
- WASF1: neurodevelopmental disorder with absent language and variable seizures (OMIM:618707, 1/5)
- DPYD: 1p21.3 microdeletion syndrome (ORPHA:293948, frequent)
- TPRKB: Galloway-Mowat syndrome 5 (OMIM:617731, 1/1)
- RECQL: RECON progeroid syndrome (OMIM:620370, 1/3)
- FAM177A1: neurodevelopmental disorder with white matter abnormalities and gait disturbance (OMIM:621152, 4/8)
- TRPM3: neurodevelopmental disorder with hypotonia, dysmorphic facies, and skeletal anomalies, with or without seizures (OMIM:620224, 3/7)
- POC1A: short stature-onychodysplasia-facial dysmorphism-hypotrichosis syndrome (OMIM:614813, occasional)
- RHOBTB2: developmental and epileptic encephalopathy, 64 (OMIM:618004, 2/10)
- BICRA: Coffin-Siris syndrome 12 (OMIM:619325, 3/12)
- ERCC1: cerebrooculofacioskeletal syndrome 4 (OMIM:610758, 1/1)
- PPP2R5D: Houge-Janssens syndrome 1 (OMIM:616355, 1/4)
- TBC1D32: Alsahan-Harris syndrome (OMIM:621307, 1/7)
- RARS2: pontocerebellar hypoplasia type 6 (OMIM:611523)
- PUS7: intellectual developmental disorder with abnormal behavior, microcephaly, and short stature (OMIM:618342, 2/3)
- PAK3: intellectual developmental disorder, X-linked 30 (OMIM:300558, 2/5)
- ZC4H2: Wieacker-Wolff syndrome, female-restricted (OMIM:301041)
- OSGEP: Galloway-Mowat syndrome 3 (OMIM:617729)
- BPTF: 17q24.2 microdeletion syndrome (ORPHA:529962, frequent)
- PSMD12: 17q24.2 microdeletion syndrome (ORPHA:529962, frequent)
- ELFN1: Dursun-Ozgul neurodevelopmental syndrome (OMIM:621344, 4/4)
- COL3A1: polymicrogyria with or without vascular-type Ehlers-Danlos syndrome (OMIM:618343)
- PHIP (PHIP subunit of CUL4-Ring ligase complex): PHIP-related behavioral problems-intellectual disability-obesity-dysmorphic features syndrome (OMIM:617991, 1/3)
- SRC: thrombocytopenia 6 (OMIM:616937)
- KDM5C: KDM5C-related syndromic X-linked intellectual disability (ORPHA:85279, occasional); intellectual developmental disorder, X-linked, syndromic, Claes-Jensen type (OMIM:300534, 1/20)
- MAPK1: Distal 22q11.2 microdeletion syndrome (ORPHA:261330, frequent)
- CRPPA (CDP-L-ribitol pyrophosphorylase A): muscular dystrophy-dystroglycanopathy (congenital with brain and eye anomalies), type A, 7 (OMIM:614643)
- SRCAP: Floating-Harbor syndrome (ORPHA:2044, occasional); Floating-Harbor syndrome (OMIM:136140)
- KDM6B: neurodevelopmental disorder with coarse facies and mild distal skeletal abnormalities (OMIM:618505, 4/4)
- MAD1L1: mosaic variegated aneuploidy syndrome 7 with inflammation and tumor predisposition (OMIM:620189, 1/1)
- CRKL: Distal 22q11.2 microdeletion syndrome (ORPHA:261330, frequent)
- SSR4: SSR4-CDG (ORPHA:370927, very frequent); SSR4-congenital disorder of glycosylation (OMIM:300934)
- AHDC1: AHDC1-related intellectual disability-obstructive sleep apnea-mild dysmorphism syndrome (ORPHA:412069, occasional); AHDC1-related intellectual disability - obstructive sleep apnea - mild dysmorphism syndrome (OMIM:615829, 6/29)
- MMP23B: 1p36 deletion syndrome (ORPHA:1606, very frequent)
- TBCE: hypoparathyroidism-retardation-dysmorphism syndrome (OMIM:241410, 1/1); Sanjad-Sakati syndrome (ORPHA:2323, very frequent)
- ZNF668: neurodevelopmental disorder with poor growth, large ears, and dysmorphic facies (OMIM:620194, 2/3)
- WDR83OS: neurodevelopmental disorder with variable familial hypercholanemia (OMIM:621016, 2/10)
- PGAP1: intellectual disability, autosomal recessive 42 (OMIM:615802, 1/1)
- PPP2R5C: Houge-Janssens syndrome 4 (OMIM:621185, 5/24)
- SPIN4: Lui-Jee-Baron syndrome (OMIM:301114, 1/1)
- TMEM237: Joubert syndrome 14 (OMIM:614424)
- JAG1: Alagille syndrome due to a JAG1 point mutation (OMIM:118450, 1/1)
- ZPR1 (ZPR1 zinc finger): growth restriction, hypoplastic kidneys, alopecia, and distinctive facies (OMIM:619321, 4/4)
- KMT2E (lysine methyltransferase 2E (inactive)): O'Donnell-Luria-Rodan syndrome (OMIM:618512)
- UNC13A: intellectual developmental disorder with seizures and dysmorphic facies (OMIM:621457, 1/1)
- DPYSL5: Ritscher-Schinzel syndrome 4 (OMIM:619435, 2/6)
- SHANK3: Phelan-McDermid syndrome (OMIM:606232, frequent)
- PIGU (phosphatidylinositol glycan anchor biosynthesis class U): glycosylphosphatidylinositol biosynthesis defect 21 (OMIM:618590, 1/5)
- ACTB: ACTB-associated syndromic thrombocytopenia (OMIM:620475, 3/7)
- SLC32A1: developmental and epileptic encephalopathy 114 (OMIM:620774, 1/4)
- PRMT7: short stature-brachydactyly-obesity-global developmental delay syndrome (OMIM:617157, 1/1); Short stature-brachydactyly-obesity-global developmental delay syndrome (ORPHA:464288, very frequent)
- MARK2: autosomal dominant intellectual developmental disorder 76 (OMIM:621285, 3/10)
- LEMD3: 12q14 microdeletion syndrome (ORPHA:94063, occasional)
- WAC (WW domain containing adaptor with coiled-coil): Facial dysmorphism-developmental delay-behavioral abnormalities syndrome due to WAC point mutation (ORPHA:466950, occasional); Facial dysmorphism-developmental delay-behavioral abnormalities syndrome due to 10p11.21p12.31 microdeletion (ORPHA:284169, occasional); DeSanto-Shinawi syndrome due to WAC point mutation (OMIM:616708)
- NALCN: Freeman-Sheldon syndrome (ORPHA:2053, frequent)
- PRPS1: X-linked intellectual disability-limb spasticity-retinal dystrophy-arginine vasopressin deficiency (ORPHA:423479, frequent)
- TAF1: X-linked intellectual disability-global development delay-facial dysmorphism-sacral caudal remnant syndrome (ORPHA:480907, occasional); intellectual developmental disorder, X-linked, syndromic 33 (OMIM:300966, 7/14)
- CRB1: Leber congenital amaurosis 8 (OMIM:613835)
- EXOSC2: retinitis pigmentosa-hearing loss-premature aging-short stature-facial dysmorphism syndrome (OMIM:617763, 3/3)
- NEDD4L: periventricular nodular heterotopia 7 (OMIM:617201, 1/7)
- MSL3: Basilicata-Akhtar syndrome (OMIM:301032, 2/16)
- FOXF1: alveolar capillary dysplasia with misalignment of pulmonary veins (OMIM:265380, 2/37)
- SON: ZTTK syndrome (OMIM:617140, 6/7); ZTTK syndrome (ORPHA:500150, occasional)
- MED16: Guillouet-Gordon syndrome (OMIM:621220, 3/18)
- OPHN1: X-linked intellectual disability-cerebellar hypoplasia syndrome (ORPHA:137831, frequent); intellectual developmental disorder, X-linked, syndromic, Billuart type (OMIM:300486, 2/5)
- SPOP: neurodevelopmental disorder with microcephaly and dysmorphic facies (OMIM:618828, 1/2); Nabais Sa-de Vries Syndrome, Type 2 (OMIM:618829, 1/5)
- HDAC8: Cornelia de Lange syndrome 5 (OMIM:300882); Wilson-Turner syndrome (ORPHA:3459, very frequent)
- TBC1D7: Isolated megalencephaly (ORPHA:2477, very frequent)
- CTCF: CTCF-related neurodevelopmental disorder (ORPHA:363611, occasional)
- CACNA1G (calcium voltage-gated channel subunit alpha1 G): spinocerebellar ataxia 42, early-onset, severe, with neurodevelopmental deficits (OMIM:618087, 1/4)
- CREBBP: Menke-Hennekam syndrome 1 (OMIM:618332, 1/24); Rubinstein-Taybi syndrome due to CREBBP mutations (OMIM:180849)
- NTRK1: Hereditary sensory and autonomic neuropathy type 5 (ORPHA:64752, frequent)
- WSB2: Luo-Agrawal neurodevelopmental syndrome (OMIM:621552, 2/5)
- FMR1: Xq27.3q28 duplication syndrome (ORPHA:261483, very frequent)
- HECW2: neurodevelopmental disorder with hypotonia, seizures, and absent language (OMIM:617268, 3/7)
- CEP57: mosaic variegated aneuploidy syndrome 2 (OMIM:614114, 2/5)
- TMEM67: RHYNS Syndrome (OMIM:602152); RHYNS syndrome (ORPHA:140976, frequent)
- TRIM8: focal segmental glomerulosclerosis and neurodevelopmental syndrome (OMIM:619428, 1/5)
- SEPHS1: Ververi-Brady syndrome 2 (OMIM:621325, 2/5)
- ASXL3: Bainbridge-Ropers syndrome (OMIM:615485, 1/12)

Genes in whose patients this phenotype was looked for and not seen (3):
- WDR26 (WD repeat domain 26): Skraban-Deardorff syndrome (OMIM:617616, 0/15)
- GTF2H4 (general transcription factor IIH subunit 4): (OMIM:621435, 0/1)
- TGFB2 (transforming growth factor beta 2): Loeys-Dietz syndrome 4 (OMIM:614816, 0/13)
